# common myeloid progenitor

Organism: Danio rerio
Source: ZFIN single-gene phenotypes, by affected structure or process
Aspect: zebrafish anatomy

A progenitor cell committed to myeloid lineage, including the megakaryocyte and erythroid lineages.

Genes whose perturbation gives this phenotype (15):
- csf3r (colony stimulating factor 3 receptor): (decreased amount) csf3r<mdu5/mdu5> ZDB-PUB-181127-16
- drll.3 (draculin-like, tandem duplicate 3): (decreased amount) AB + MO1-drll.3 ZDB-PUB-140724-10
- smyd5 (SMYD family member 5): (increased amount) WT + CRISPR1-smyd5 ZDB-PUB-160706-4; (increased amount) WT + MO3-smyd5 ZDB-PUB-160706-4; (increased amount) WT + MO2-smyd5 ZDB-PUB-160706-4
- mfap4.2 (microfibril associated protein 4, tandem duplicate 2): (increased amount) mfap4.2<imb5/imb5> ZDB-PUB-200719-10
- rpl5a (ribosomal protein L5a): (decreased amount) AB + MO1-rpl5a ZDB-PUB-160311-5
- atf3 (activating transcription factor 3): (increased amount) atf3<zf3482/zf3482>; f2Tg ZDB-PUB-200606-7
- drc9 (dynein regulatory complex subunit 9): (decreased amount) WT + MO1-drc9 ZDB-PUB-140513-54
- atm (ATM serine/threonine kinase): (decreased amount) atm<zf3863/zf3863> (TU) ZDB-PUB-220226-4
- cisha (cytokine inducible SH2 containing protein a): (increased distribution) WT + MO2-cisha ZDB-PUB-140520-13
- spi1b (Spi-1 proto-oncogene b): (decreased amount) spi1b<hkz24/hkz24> ZDB-PUB-161215-22
- irf8 (interferon regulatory factor 8): (increased amount) irf8<cq47/cq47> (AB) ZDB-PUB-170621-8; (increased distribution) irf8<cq47/cq47> (AB) ZDB-PUB-170621-8
- wnt8a (wingless-type MMTV integration site family, member 8a): (decreased amount) TU + MO1-wnt8a + MO2-wnt8a ZDB-PUB-170401-10
- cftr (CF transmembrane conductance regulator): (decreased amount) cftr<scu102/+> ZDB-PUB-180223-25; (decreased amount) AB + MO2-cftr ZDB-PUB-180223-25
- rigi (RNA sensor RIG-I): (decreased amount) AB + MO2-rigi ZDB-PUB-220520-14; (decreased distribution) AB + MO2-rigi ZDB-PUB-220520-14; (decreased distribution) rigi<zju303/zju303> (AB) ZDB-PUB-220520-14
- nelfb (negative elongation factor complex member B): (decreased amount) nelfb<zf3621/zf3621> (AB) ZDB-PUB-220413-14; (decreased distribution) nelfb<zf3621/zf3621> (AB) ZDB-PUB-220413-14

Identifier: ZFA:0009021
Synonyms: CMP
Parent terms: is a anatomical entity; is a hematopoietic cell
